Organism: Gallus gallus
Source: Gene Ontology annotations
Aspect: molecular function
Evidence codes: IEA electronic annotation

Genes annotated directly (1):
- XRCC4 (X-ray repair cross complementing 4): enables, IEA

GO term: FHA domain binding
Binding to a FHA domain of a protein. The FHA domain is a phosphopeptide recognition domain found in many regulatory proteins, and consists of approximately 80-100 amino acid residues folded into an 11-stranded beta sandwich.
Identifier: GO:0070975
Synonyms: Forkhead-associated domain binding
Parent terms: is a protein domain specific binding
